Phenotype: Unilateral vocal cord paresis
Species: Homo sapiens
Database: Human Phenotype Ontology gene annotations
Description: Decreased strength of the vocal fold on one side.
Identifier: HP:0012821
Parent terms: is a Vocal cord paresis

Genes with this phenotype in their diseases (1):
- HAAO (3-hydroxyanthranilate 3,4-dioxygenase): vertebral, cardiac, renal, and limb defects syndrome 1 (OMIM:617660, 1/2)
